# Felty's syndrome

Organism: Homo sapiens
Source: Enrichr library Rare Diseases GeneRIF ARCHS4 Predictions
Set type: genes associated with a disease
Resource: https://www.ncbi.nlm.nih.gov/gene/about-generif

Genes (200):
PIM3, RAB7B, MYO9B, IRF7, CYP27B1, NFKB2, HLA-DQB1, SLC15A3, CD274, OSCAR, SLC2A6, FCER2, TNFRSF1B, IFI35, PLEKHO1, HCK, AMPD3, HLA-DMA, MSC, CD53, SLAMF7, CTSH, LILRB2, LY96, SQOR,
TRAF1, PDCD1LG2, PFKFB3, DUSP2, IRAK2, NINJ1, C1QC, GPR132, MAP3K8, HLA-DRB4, TNFAIP2, CD40, TICAM1, RELB, TMEM106A, HLA-DRB5, NEURL3, HLA-DPB1, SOCS1, CXCL3, CCL3, IL1RN, STX11, LACTB, ICAM1,
IRF8, IL15RA, SLC43A2, IFIH1, LGALS9, FGD2, HLA-DOA, LGMN, LILRB5, HLA-DMB, CD163, TRIP10, CD74, CTSZ, SPHK1, GPR84, ACP5, EBI3, IL1B, PLAUR, NOD2, PSAP, OASL, IER3, LAPTM5,
ISG15, TYMP, SAMSN1, GRAMD1A, GM2A, LILRA3, RHOG, HELZ2, CREG1, LILRB4, TYROBP, STAT5A, SOD2, PARP12, PIK3R6, LAMP3, BCL3, NFKBIE, NFKB1, DRAM1, KMO, OAS2, HLA-DPA1, CD86, FCGR2B,
PILRA, RNF19B, LY86, CCRL2, CD4, LILRB1, KCNN4, DUSP5, XXBAC-BPG246D15.9, CD68, METRNL, TFEC, TNIP3, PML, GBP2, CCR5, PIK3AP1, GBP1, MX2, C1QA, HLA-DRB1, MYO1G, FCGRT, HLA-DQA1, MMP19,
TNFAIP8, RFTN1, CD48, PIK3R5, BATF, STAB1, TNFRSF14, LAP3, ISG20, PLEK, HLA-A, EMILIN2, MCOLN2, FLVCR2, FCAMR, AIF1, FTL, FOLR2, GPR31, IL10RA, SIGLEC1, TNIP1, CCL22, FFAR3, PTPN6,
PTPN1, HLA-DRA, ADPRH, IL23A, TSPAN33, IFI30, CMPK2, RNASE1, PTGS2, COXFA4L3, ADORA2A, SOCS3, CD83, NCF1, APOL3, HLA-DRB3, TNFSF9, CASP5, CCL3L3, GADD45B, NPC2, LYN, IL27, TNF, MX1,
ZC3H12A, EPSTI1, CTSB, LITAF, CH507-9B2.1, ARHGAP31, GRN, EHD1, UNC93B1, ADA2, SLAMF1, NIPAL4, IRF5, FCER1G, MAN2B1, IDO1, IL4I1, CD80, DHX58, SRC, ACOD1, IFNGR2, OAS1, MGAT1, TAP1
